ZBTB3 (zinc finger and BTB domain containing 3)
Homo sapiens, ChEA3 tissue library, fibroblast

Content: genes co-expressed with the factor in samples of this tissue

Co-expressed genes (300):
MAST1, SPN, CLNK, OLA1P2, CA5A, APOBEC3A, RP11-809N15.3, BDH1, PLIN5, LILRA2, SLC26A8, SH2D3A, CARD14, TMEM145, RP11-570L14.1, ZFP14, RP5-961K14.2, ZNF713, PCDH11Y, GNG4, DOCK8-AS1, NIBAN3, LAX1, HAMP, RPS6KA5,
RHBG, FAM221A, NOS1, HES2, SYTL1, FRRS1L, RNF125, SLC52A1, PCDH11X, NLRP12, SACK1F, GOLGA8R, RDH13, CEACAM8, PTGES3L, ELAVL2, CDC20B, INPP5B, ZNF850, RP11-820K3.3, TMEM266, TMPRSS11BNL, RP5-1000K24.2, DNAH2, IKZF3,
C1orf167, GEMIN6, FAM227A, CCDC30, NMNAT1, MAGEA10, ZNF793, ZNF101, SLC19A3, PRAM1, ANKLE1, MPV17L, SLC9A4, RP11-480I12.9, SVOP, PIF1, PCDHA9, L3MBTL4, LRRC36, GSDMA, DNAAF1, RP4-701O16.5, UNGP1, GIMAP2, RP11-208P4.1,
RP11-307A17.2, PADI4, C5AR1, RP11-209M4.1, ATP1A4, RP11-58E21.1, AARD, CHST6, CATSPERG, RP11-270M14.1, ATCAY, CYP1A2, KLRD1, AC156455.2, CYP2B7P, C2orf81, MEFV, RP13-198D9.4, NICN1, ATP6V0D2, TCF23, NCMAP, CLEC7A, WDR73, SLFN12L,
OLA1P3, TMC7, ZNF681, ZNF519, HSH2D, GGT6, CTC-281F24.3, LRMDA, DCDC1, UPB1, FAM153B, PTK6, RSPH10B2, HELB, RSPH10B, ZC3H12D, ZNF665, ELMO1, GALNT9, RP1L1, BNIP3P28, VSIG1, PLEKHD1, TSLIG3C, PLEKHH1,
MSH5, CLEC3A, KCNG4, CD22, OCLN, SLC25A41, CCDC122, PNISR, BCL2L15, INGX, MAP4K1, ACACB, RP11-624J6.2, LYPD5, CFAP221, MAP3K15, CRACR2A, KCNB1, KCTD19, RP11-339B9.1, CCNB3P1, BICDL1, CTD-2521M24.4, CLDN19, PDE1B,
KLK10, CDH17, YWHAQP5, RCSD1, RP11-586D19.1, ADGRD2, ZNF843, RP11-515E23.1, ZNF506, OR7E94P, NOTCH4, CELA2A, CYP4B1, ABCC6, MTCO1P53, CRYGS, PRR19, GUSBP3, TRPM8, STX8, ZNF283, SLC19A4P, ZBTB8B, RPS6P20, RIMS2,
DHODH, TVP23C, TMEM116, STAP2, ZNF90, SNUPN, AC016712.1, SLAMF6, SRL, ARHGAP8, C2orf92, ZBP1, WDR59, ZNF670-ZNF695, PRRG4, SERPINA10, MGC2752, PLA2G4E, NLRP8, MS4A7, FYB2, CEACAM22P, BTNL9, HCAR1, TRIM73,
SLC60A2, FAM9C, PSPN, TNFRSF9, ACOT11, DNAAF10, ZNF431, CCDC171, EFCAB5, ZNF8, CHMP4C, ABHD18, RNFT2, NAP1L6P, SLC14A2, AC110926.4, CIMIP5, FCRL2, PDE6A, KLHL26, ADGRG2, FGF13, TMEM105, MANSC1, PRKN,
FTLP6, ZNF724, AC092933.4, SFXN2, CFAP92, AC019109.1, GYG2P1, CLEC4M, ZNF157, ZNF587B, RP11-428G5.7, CD38, LRRC49, KCNT1, LYL1, SYT17, P2RX5-TAX1BP3, BPIFB1, OPRD1, COX18, GFI1B, RP5-1198O20.5, KLB, ZNF788P, VENTXP4,
DIRAS2, VAV1, CORO2A, BCL2L14, MYO18A, RASSF6, RP11-44D5.1, SPMIP8, SPIB, PRSS27, CD33, ARHGAP42P5, LRRC37A7P, TERB1, ZNF785, CD84, DUOX1, ARL11, LINC03042, CATSPERB, FBXW10, OR10V3P, FER1L5, SV2C, ACAP1,
SGSM1, ATP1B4, ADGRF2P, LA16C-431H6.6, TMEM236, ZNF766, ZNF345, ABCA13, OTUD6A, RPL21P122, TBC1D30, SGK3, AFG2A, IRF5, GMFG, CABP4, STEEP1, PLA2G2C, FCAR, CTB-134H23.3, AL354828.2, RP11-124D2.7, ODCP, PTPN2, TCERG1L
